GALNT12
Homo sapiens, Harmonizome dataset Pathway Commons Protein-Protein Interactions

polypeptide N-acetylgalactosaminyltransferase 12. This gene encodes a member of a family of UDP-GalNAc:polypeptide N-acetylgalactosaminyltransferases, which catalyze the transfer of N-acetylgalactosamine (GalNAc) from UDP-GalNAc to a serine or threonine residue on a polypeptide acceptor in the initial step of O-linked protein glycosylation. Mutations in this gene are associated with an increased susceptibility to colorectal cancer.[provided by RefSeq, Mar 2011] (NCBI Entrez Gene Database, 79695)

Link: http://www.ncbi.nlm.nih.gov/gene/79695
Set type: interacting protein
Association: protein-protein associations from low-throughput or high-throughput protein-protein interaction data
Measurement: association by data aggregation

Genes (20):
- APP (amyloid beta precursor protein)
- MUC1 (mucin 1, cell surface associated)
- MUC12 (mucin 12, cell surface associated)
- MUC13 (mucin 13, cell surface associated)
- MUC15 (mucin 15, cell surface associated)
- MUC16 (mucin 16, cell surface associated)
- MUC17 (mucin 17, cell surface associated)
- MUC19 (mucin 19, oligomeric (gene/pseudogene))
- MUC2 (mucin 2, oligomeric mucus/gel-forming)
- MUC20 (mucin 20, cell surface associated)
- MUC21 (mucin 21, cell surface associated)
- MUC3A (mucin 3A, cell surface associated)
- MUC3B (mucin 3B, cell surface associated)
- MUC4 (mucin 4, cell surface associated)
- MUC5AC (mucin 5AC, oligomeric mucus/gel-forming)
- MUC5B (mucin 5B, oligomeric mucus/gel-forming)
- MUC6 (mucin 6, oligomeric mucus/gel-forming (gene/pseudogene))
- MUC7 (mucin 7, secreted)
- MUCL1 (mucin like 1)
- UBC (ubiquitin C)
